Factor: CSE4 (centromeric DNA-binding histone H3-like protein CSE4)
Species: Saccharomyces cerevisiae
Database: ChIP-Atlas target genes
Method: ChIP-seq peaks within 1 kb of the transcription start site, averaged over public experiments; at most 1,000 genes are listed

Genes ranked by mean peak score (343):
YPR158C-C, YPR137C-A, YPL257W-B, YPL257W-A, YOL103W-B, YOL103W-A, YML040W, YML039W, YLR256W-A, YLR227W-A, YLR159C-A, YLR157C-C, YLR157C-B, YLR157C-A, YLR156C-A, YLR154C-H, YJR027W, YJR026W, YGR038C-A, YGR027W-A, YER138C, YER137C-A, YDR365W-A, YDR261C-D, YDR261C-C,
YAR010C, YLR162W, YLR161W, YLR159W, YLR156W, RRT15, YPT7, YCL001W-B, YCL001W-A, NIC96, LOC1, DEG1, ERG26, EFM5, RPL14B, OSH7, ECM15, SGN1, MNN1, IRC22, RRP6, PHO80, DOM34, MET14, SNF8,
HAT1, CIT3, PRE3, AVT1, TFC3, NUP60, YNR077C, YFL068W, YER190C-B, YOL166W-A, PCL5, YPL152W-A, RRD2, RAD53, MIM1, MDM38, LAG2, YPR203W, YPR202W, YML133C, YLL067C, YLL066C, YHR218W, YHL049C, YFL065C,
YFL064C, YER189W, YBL111C, YLR108C, CCW12, AHP1, TCM62, KRE33, FYV6, YER137C, REC8, MNT3, HAA1, ASI1, YPR137C-B, YNL054W-A, YNL042W-B, YLR227W-B, YJR028W, YGR038C-B, BOP3, YVC1, YOR289W, TCB1, YHR219W,
UBC9, UBC5, TGL2, MDV1, YOP1, YML053C, YGR174W-A, HSP12, CBP4, UBP9, BUD31, UBC8, UBC12, UBC11, SPT7, NCE103, TIM13, DCD1, TRM12, NOT5, GIS4, YRF1-8, YRF1-5, YRF1-1, YLR464W,
YLR462W, YEL076C-A, YEL076C, YEL075C, DFP3, VMA3, TEN1, SAT4, NUP192, YRF1-7, YRF1-6, YRF1-3, YRF1-2, YFL066C, SES1, ATG31, SLO1, PHO23, ISC10, COG2, CGR1, ATP1, VPS71, YMR046C, YMR045C,
YBL005W-B, YBL005W-A, CYR1, CTK2, CLB5, YOR131C, YCL042W, GLK1, GID7, YPR158W-A, YOR142W-B, YOR142W-A, YMR051C, YMR050C, YML045W-A, SDH9, YGR161C-C, YER160C, YER159C-A, YER138W-A, YDR316W-A, YDR098C-A, YBR013C, YBR012W-A, RAD7,
PTP3, GRX7, FAR3, YOR192C-C, RML2, SED1, CDC42, YPR158W-B, YML045W, YKT6, YDR316W-B, URA4, PEX25, PEX1, ATP25, YOR192C-B, YLR410W-B, YLR410W-A, YGR161W-B, YGR161W-A, YFL002W-B, YFL002W-A, YDR261W-A, YDR210W-B, YDR034C-D,
YCL020W, YCL019W, MSH4, SRP102, SPO24, EST3, ERV2, PSH1, YRF1-4, YKU70, RPL14A, YHR054C, CUP1-2, CUP1-1, APC11, NUP2, YHL050C, BUR6, YPR159C-A, GPH1, GCN20, YGR109W-B, YGR109W-A, YDR098C-B, SEM1,
PMT7, GCD6, CLB6, YDR261W-B, PFS1, VHR1, RGI2, VOA1, UGA4, MRPS35, MIP6, GRX3, GMC1, FPT1, PRY2, YBL112C, YOL019W-A, TOS7, UTP22, TIM9, MIC19, ISD11, GLC3, DCV1, COG8,
YPR204W, PTR3, CDC14, MTC7, MCM3, HYP2, YOR394C-A, ALD4, YJR056C, THI4, NMA1, SVF1, MFM1, YCR108C, SLU7, PRM8, LEU2, IMD2, ERV14, ALD6, YLR326W, TMA10, ZEO1, YPR158C-D, RSM26,
KRE6, INO4, AIM25, BCL1, YNL034W, YPL060C-A, YJL114W, YHL009W-B, YHL009W-A, YAP3, SKN1, DUR12, AMD2, SOD1, ADO1, ORM1, CRH1, YOR192C-A, YGR161C-D, YDR365W-B, YDR262W, YBR012W-B, UBC6, TYW3, TIF4631,
SGT2, RPT6, PEX27, PDS5, MET17, CYC7, ALG13, PGM2, PGM1, YBL113C, PDI1, HOR7, YDL007C-A, RPT2, RPC17, PPT1, ASN2, YFL067W, HIT1, YDR034C-C, RPL36B, PMD1, MSS1, MRPL3, MAM3,
GPD2, GPD1, ARG80, ARA2, YGL039W, DFR1, YOR072W-B, SGO1, RGI1, MOT2, APS3, YNL134C, TIM10, FPR1, MRS3, YLR154C-G, YHR210C, THG1
